ERBB signaling pathway
Xenopus tropicalis, Gene Ontology annotations

The series of molecular signals initiated by binding of a ligand to a member of the ERBB family of receptor tyrosine kinases on the surface of a cell, and ending with the regulation of a downstream cellular process, e.g. transcription.

Identifier: GO:0038127
Synonyms: EGF receptor family signaling pathway; ErbB signaling; ERBB signalling pathway
Parent terms: is a cell surface receptor protein tyrosine kinase signaling pathway
Child terms with annotated genes: epidermal growth factor receptor signaling pathway (17); ERBB2 signaling pathway (2); ERBB3 signaling pathway (1); ERBB4 signaling pathway (2)
Aspect: biological process
Evidence codes: IBA biological aspect of ancestor; IEA electronic annotation

Genes annotated directly (5):
- egfr (epidermal growth factor receptor): acts upstream of or within, IEA
- erbb4 (erb-b2 receptor tyrosine kinase 4): acts upstream of or within, IEA
- erbb2 (erb-b2 receptor tyrosine kinase 2): acts upstream of or within, IEA
- ptpn11b (protein tyrosine phosphatase, non-receptor type 11, b): involved in, IBA
- ptpn11 (protein tyrosine phosphatase, non-receptor type 11): involved in, IBA

Further genes annotated to more specific terms (17):
iqgap1 hbegf nrg1 abl1 nrg3 erbb3 abl2 areg garem1 egf btc tgfa sack1a ereg bcar3 src cpne3
